# mir-34

Organism: Mus musculus
Source: miEAA, miRBase Family precursor

microRNAs (3):
mmu-mir-34a, mmu-mir-34b, mmu-mir-34c
